Organism: Homo sapiens
Source: ChEA3 tissue library, retina
Content: genes co-expressed with the factor in samples of this tissue

Co-expressed genes (300):
RBBP6, CEP95, HMGN1, ZCCHC18, IFT20, TM2D3, CH17-258A22.4, BRD7, GOLGA6L9, PARP6, HNRNPH3, MSL1, RSRC2, LRRC37B, TRAPPC13P1, FAM219B, CBX1, ZNF404, OFD1, VEZF1, RFPL3S, PRPSAP2, POLR3F, ANP32A, ZNF83,
KIAA0753, CBFA2T3, ZNF550, GOLGA6L4, GPR84, RBM6, CRYZL1, COIL, ZNF776, CCP110, RP11-437B10.1, ZNF397, TTLL9, ZNF334, GSE1, CELF6, GABPB1, DDX5, LUC7L, NCBP3, TCAF1, SCML2P2, SPIN3, ARK2C, SRSF5,
NPEPPS, ANKDD1A, RPGR, WSB1, DNAAF9, UBA3, PAPOLA, POLI, MARK3, ZSCAN29, SETD6, PAFAH1B1, NKAPD1, ZNF337, RRN3P1, NREP, RHOT1, ZNF461, ARPIN, NPIPA1, ZFP1, MYEF2, TRIM52, MMD, TARS3,
H3-3B, GDPD1, CHRNB4, SLTM, RFX7, PAXBP1, NPIPP1, RBM25, TRIM44, RP11-266L9.6, ZMAT1, PIAS1, RP11-835E18.4, PRPF38B, CECR2, KDM3A, SKA2, ZNF146, LUC7L3, FAN1, TIAL1, RBM39, RP11-1212A22.4, RUFY2, PHC1,
SETD4, CCNG2, PRPF39, TARDBP, ARMCX4, GGNBP2, RPAIN, SLC12A6, SCN3B, CARD8, HNRNPA3, YJEFN3, MATCAP1, RTF1, HERC2P2, ZNF558, YTHDC1, RNMT, TRA2A, PRKAR2B, ZNF382, UPF3A, RP4-669P10.19, HERC2P9, LLNLF-187D8.1,
DCTN5, RAB2B, SRRM4, LRRC28, CLK1, CLK4, PSIP1, TMEM170A, TSLIG3B, ZNF326, ZBED5, SEZ6L, ARMCX1, RP11-242D8.2, CHD2, LYSMD4, MPHOSPH8, TMEM121B, AMZ2P1, VN1R108P, OGA, RP11-160C18.2, LRRC37BP1, RAB28P5, SRSF11,
PPP1R3E, ZNF781, ZNF24, RP5-981L23.2, SLC25A27, CCDC82, ZNF491, DYNC1I2, TCEAL7, PRPF3, ARIH1, KMT2E, CASC3, SMARCE1, ZNF251, RP11-382A20.3, IREB2, STARD9, CCNI, DDX17, SRSF6, SEC61A2, ORMDL1, MAGOH2P, SS18L1,
GTF2IP4, MIS12, NPIPA7, CSRNP2, SUPT20H, ZNF821, PRKAB2, TCP10L3, HNRNPA2B1, UBXN7, EIF4G2, THOC1, HNRNPC, YPEL1, ZNF211, MBTD1, RSKR, RP11-521C10.1, TUBGCP4, PNISR, WDR73, TRAPPC6B, IRX6, MTERF4, GDPD3,
TP53BP1, TTC3, CDKN2AIP, NUDT21, TMEM35A, SUPT7L, ZIC3, ZNF30, UBXN4, PIK3R1, ZNF609, NOVA2, SH2D7, ZKSCAN2, COQ7, ODAD4, CTC-523E23.10, LSM14A, DMTF1, ZNF175, CTDSPL2, EIF4A2, KIAA0408, DDX42, PCDH19,
ZNF253, ZNF154, DLG3, DYNC1LI2, ZNF767P, FNBP4, AFG3L1P, KHDC4, OSGEP, PARP16, PAN2, DPY19L3, ZNF663P, CDK5R1, CLDND1, GPATCH8, NLK, HNRNPD, RBL2, TEX14BP, HTATSF1, RALGPS2, CES4A, DNALI1, TMSB4XP6,
ARGLU1, HNRNPDL, TFAMP1, TRIP4, IFT81, CPT1B, ICE2, METTL17, TLK2, IKZF5, RP11-141C7.3, L3MBTL1, ANKZF1, INSM1, EPC1, RPL21P3, ZNF606, TMOD2, MED4, UPF3B, EML1, RND2, TSNAXIP1, DCAF8, C17orf75,
RNPC3, MTCO3P43, RNF112, PARP2, ZNF763, CTC1, RPL7L1P5, ARID4A, FUS, SMIM17, RNF38, UBE2Q2P2, SNX1, HNRNPUL2, DET1, RP11-266L9.3, DCAF5, CH17-472G23.4, EPX, ZNF182, PPP4R3A, ZNF134, LARP7, RBM17, CGGBP1

Transcription factor: ZNF23 (zinc finger protein 23)
